microRNA set: positive regulation of telomeric RNA transcription from RNA pol II promoter (GO:1901582)
Species: Homo sapiens
Database: miEAA, GO Annotations indirect mature

microRNAs (12):
hsa-miR-17-5p, hsa-miR-129-5p, hsa-miR-200c-3p, hsa-miR-320e, hsa-miR-21-5p, hsa-miR-331-3p, hsa-miR-200a-3p, hsa-miR-615-3p, hsa-miR-6505-5p, hsa-miR-7850-5p, hsa-miR-30a-5p, hsa-miR-342-5p
